Disease: Fanconi anemia complementation group W
Species: Xenopus tropicalis
Database: Alliance of Genome Resources disease annotations
Description: A Fanconi anemia that has material basis in compound heterozygous mutation in the RFWD3 gene on chromosome 16q23.
Identifier: DOID:0060978
Synonyms: FANCW; RFWD3-RELATED CONDITION
Parent terms: is a autosomal recessive disease; is a Fanconi anemia
Evidence codes: IEA electronic annotation

Associated genes (1):
- rfwd3 (ring finger and WD repeat domain 3): implicated via orthology, IEA based on RFWD3 (Hsa)
